# ALG3

Organism: Homo sapiens
Source: miEAA, miRTarBase mature

microRNAs (8):
hsa-miR-98-5p, hsa-miR-26b-5p, hsa-miR-7-5p, hsa-miR-16-5p, hsa-miR-222-3p, hsa-let-7b-5p, hsa-miR-100-5p, hsa-miR-1-3p
